positive regulation of mitotic cell cycle, embryonic
Homo sapiens, Gene Ontology annotations

Any process that activates or increases the frequency, rate or extent of progression through the embryonic mitotic cell cycle.

Identifier: GO:0045977
Synonyms: positive regulation of embryonic mitotic cell cycle; positive regulation of embryonic mitotic cell cycle progression; positive regulation of progression through embryonic mitotic cell cycle; up regulation of mitotic cell cycle, embryonic; up-regulation of mitotic cell cycle, embryonic; upregulation of mitotic cell cycle, embryonic
Parent terms: is a regulation of mitotic cell cycle, embryonic; is a positive regulation of mitotic cell cycle
Regulates: positively regulates mitotic cell cycle, embryonic
Aspect: biological process
Evidence codes: IEA electronic annotation; ISS sequence or structural similarity

Genes annotated directly (1):
- HES1 (hes family bHLH transcription factor 1): involved in, ISS; IEA
